Organism: Macaca mulatta
Source: Gene Ontology annotations
Aspect: biological process
Evidence codes: IBA biological aspect of ancestor; IEA electronic annotation

Genes annotated directly (2):
- RHOT1 (ras homolog family member T1): involved in, IEA; IBA
- RHOT2 (ras homolog family member T2): involved in, IEA; IBA

Further genes annotated to more specific terms (16):
LOC703921, ARMCX2, KIF5C, ARMC10, NEFH, KIFC2, ARMCX1, HSBP1, HDAC6, HIF1A, KIF5A, KIF5B, NEFL, ACTR10, ARMCX3, SYBU

GO term: mitochondrion transport along microtubule
The directed movement of a mitochondrion along a microtubule, mediated by motor proteins.
Identifier: GO:0047497
Synonyms: mitochondrial migration along microtubule; mitochondrial transport along microtubule
Parent terms: is a establishment of mitochondrion localization, microtubule-mediated; is a organelle transport along microtubule
Child terms with annotated genes: axonal transport of mitochondrion (16)
